Organism: Homo sapiens
Source: Harmonizome dataset GO Biological Process Annotations 2015 (part 1 of 3)
Set type: biological process

Genes (7967):
A1CF, A2M, A3GALT2, A4GALT, A4GNT, AAAS, AACS, AADAT, AAK1, AANAT, AARS1, AARS2, AASDH, AASS, ABAT, ABCA1, ABCA2, ABCA4, ABCA7, ABCB11, ABCB4, ABCC1, ABCC3, ABCC5, ABCC8,
ABCD1, ABCD2, ABCD3, ABCE1, ABCF1, ABCG1, ABHD10, ABHD12, ABHD3, ABHD4, ABHD5, ABHD6, ABI1, ABI2, ABI3, ABL1, ABL2, ABLIM2, ABLIM3, ABO, ABRA, ABRAXAS1, ABT1, ACAA1, ACAA2,
ACACA, ACACB, ACAD11, ACAD8, ACADL, ACADM, ACADS, ACADSB, ACADVL, ACAT1, ACAT2, ACBD3, ACD, ACE, ACE2, ACER1, ACER2, ACER3, ACHE, ACIN1, ACLY, ACMSD, ACO1, ACO2, ACOD1,
ACOT1, ACOT11, ACOT12, ACOT2, ACOT4, ACOT7, ACOT8, ACOX1, ACOX2, ACOX3, ACOXL, ACP1, ACP3, ACP6, ACR, ACSBG1, ACSBG2, ACSF2, ACSF3, ACSL1, ACSL3, ACSL4, ACSL5, ACSL6, ACSM1,
ACSM2A, ACSM2B, ACSM3, ACSM4, ACSM5, ACSM6, ACSS1, ACSS2, ACTB, ACTL6A, ACTL6B, ACTR5, ACTR8, ACVR1, ACVR1B, ACVR1C, ACVR2A, ACVR2B, ACVRL1, ACY1, ADA, ADA2, ADAD1, ADAD2, ADAM10,
ADAM11, ADAM12, ADAM15, ADAM17, ADAM18, ADAM19, ADAM2, ADAM20, ADAM21, ADAM22, ADAM23, ADAM28, ADAM29, ADAM30, ADAM32, ADAM33, ADAM7, ADAM8, ADAM9, ADAMDEC1, ADAMTS1, ADAMTS10, ADAMTS12, ADAMTS13, ADAMTS14,
ADAMTS15, ADAMTS16, ADAMTS17, ADAMTS18, ADAMTS19, ADAMTS2, ADAMTS20, ADAMTS3, ADAMTS4, ADAMTS5, ADAMTS6, ADAMTS7, ADAMTS8, ADAMTS9, ADAMTSL1, ADAMTSL2, ADAMTSL3, ADAMTSL4, ADAMTSL5, ADAR, ADARB1, ADARB2, ADAT1, ADAT2, ADAT3,
ADCK1, ADCK2, ADCK5, ADCY1, ADCY10, ADCY2, ADCY3, ADCY4, ADCY5, ADCY6, ADCY7, ADCY8, ADCY9, ADCYAP1, ADD1, ADGB, ADH4, ADH5, ADH7, ADI1, ADIPOQ, ADIPOR1, ADIPOR2, ADIRF, ADK,
ADM, ADM2, ADNP, ADNP2, ADORA1, ADORA2A, ADPGK, ADPRH, ADPRHL1, ADRA1D, ADRA2A, ADRB1, ADRB3, ADRM1, ADSL, ADSS1, ADSS2, AEBP1, AEBP2, AEN, AFF2, AFF3, AFF4, AFG3L2, AFMID,
AFP, AGA, AGAP3, AGBL1, AGBL2, AGBL3, AGBL4, AGBL5, AGGF1, AGK, AGL, AGMAT, AGMO, AGO1, AGO2, AGO3, AGO4, AGPAT1, AGPAT2, AGPAT3, AGPAT4, AGPAT5, AGPS, AGRN, AGT,
AGTPBP1, AGXT, AGXT2, AHCY, AHCYL1, AHCYL2, AHR, AHRR, AHSP, AICDA, AIFM1, AIMP1, AIMP2, AIP, AIPL1, AIRE, AJUBA, AK1, AK2, AK3, AK5, AK6, AK7, AK8, AK9,
AKAP13, AKAP17A, AKAP8, AKIRIN2, AKNA, AKR1A1, AKR1B1, AKR1B10, AKR1C1, AKR1C2, AKR1C3, AKR1C4, AKR1D1, AKR7A2, AKT1, AKT2, AKT3, AKTIP, ALAS1, ALAS2, ALB, ALDH18A1, ALDH1A1, ALDH1A2, ALDH1A3,
ALDH1B1, ALDH1L1, ALDH1L2, ALDH2, ALDH3A2, ALDH3B1, ALDH3B2, ALDH4A1, ALDH5A1, ALDH6A1, ALDH7A1, ALDH8A1, ALDOA, ALDOB, ALDOC, ALG1, ALG10, ALG10B, ALG11, ALG12, ALG13, ALG14, ALG1L1P, ALG2, ALG3,
ALG5, ALG6, ALG8, ALG9, ALK, ALKBH1, ALKBH2, ALKBH3, ALKBH4, ALKBH5, ALKBH7, ALKBH8, ALOX12, ALOX12B, ALOX15, ALOX15B, ALOX5, ALOX5AP, ALOXE3, ALPK1, ALPK2, ALPK3, ALX1, ALX3, ALX4,
ALYREF, AMACR, AMBP, AMD1, AMDHD1, AMDHD2, AMFR, AMHR2, AMN, AMPD1, AMPD2, AMPD3, AMT, AMY2A, AMY2B, AMZ1, AMZ2, ANAPC1, ANAPC10, ANAPC11, ANAPC13, ANAPC16, ANAPC2, ANAPC4, ANAPC5,
ANAPC7, ANG, ANGPTL3, ANGPTL4, ANGPTL8, ANKK1, ANKRD1, ANP32A, ANP32B, ANPEP, ANXA1, AOAH, AOPEP, AP5S1, AP5Z1, APAF1, APBB1, APC, APCS, APEH, APEX1, APEX2, APH1A, APH1B, APIP,
APLF, APLP1, APLP2, APOA1, APOA2, APOA5, APOB, APOBEC1, APOBEC2, APOBEC3C, APOBEC3F, APOBEC3G, APOBEC3H, APOBEC4, APOBR, APOC1, APOC2, APOC3, APOC4, APOD, APOE, APOF, APOH, APOL1, APOL2,
APOL3, APOL4, APOL5, APOL6, APOLD1, APOM, APP, APRT, APTX, AQP1, AQR, AR, ARAF, AREL1, ARF1, ARF3, ARF4, ARFGAP1, ARG1, ARG2, ARGFX, ARGLU1, ARHGAP22, ARHGAP35, ARID1A,
ARID1B, ARID2, ARID3A, ARID3B, ARID3C, ARID4A, ARID4B, ARID5A, ARID5B, ARIH1, ARIH2, ARL6IP4, ARNT, ARNT2, ARRB1, ARRB2, ARSA, ARSB, ARSD, ARSF, ARSG, ARSH, ARSI, ARSJ, ARSK,
ARSL, ART1, ART3, ART4, ART5, ARV1, ARX, ASAH1, ASAH2, ASB1, ASB10, ASB11, ASB12, ASB13, ASB14, ASB15, ASB16, ASB17, ASB18, ASB2, ASB4, ASB5, ASB6, ASB7, ASB8,
ASB9, ASCC1, ASCC2, ASCC3, ASCL1, ASCL2, ASCL3, ASCL4, ASF1A, ASF1B, ASGR2, ASH1L, ASH2L, ASIP, ASL, ASMT, ASNS, ASNSD1, ASPA, ASPDH, ASPG, ASPH, ASPHD1, ASPHD2, ASPRV1,
ASRGL1, ASS1, ASTE1, ASTL, ASXL1, ASXL2, ASXL3, ASZ1, ATAD2, ATAT1, ATE1, ATF1, ATF2, ATF3, ATF4, ATF5, ATF6, ATF6B, ATF7, ATF7IP, ATF7IP2, ATG10, ATG12, ATG16L1, ATG16L2,
ATG3, ATG4A, ATG4B, ATG4C, ATG4D, ATG5, ATG7, ATIC, ATM, ATMIN, ATN1, ATOH1, ATOH7, ATOH8, ATP1B4, ATP23, ATP2B2, ATP5F1A, ATP5F1B, ATP5F1C, ATP5F1D, ATP5F1E, ATP5MC1, ATP5MC2, ATP5MC3,
ATP5ME, ATP5MF, ATP5MG, ATP5MGL, ATP5PB, ATP5PD, ATP5PF, ATP5PO, ATP6AP2, ATP6V0A1, ATP6V0A2, ATP6V0A4, ATP6V0D1, ATP6V1A, ATP6V1B1, ATP6V1B2, ATP7A, ATP8B1, ATR, ATRIP, ATRX, ATXN1, ATXN1L, ATXN2, ATXN3,
ATXN3L, ATXN7, ATXN7L3, AUH, AURKA, AURKAIP1, AURKB, AURKC, AVP, AWAT1, AWAT2, AXIN1, AXIN2, AXL, AZGP1, AZIN2, AZU1, B2M, B3GALNT1, B3GALNT2, B3GALT1, B3GALT2, B3GALT4, B3GALT5, B3GALT6,
B3GAT1, B3GAT2, B3GAT3, B3GLCT, B3GNT1, B3GNT2, B3GNT3, B3GNT4, B3GNT5, B3GNT6, B3GNT7, B3GNT8, B3GNT9, B4GALNT1, B4GALNT2, B4GALT1, B4GALT2, B4GALT3, B4GALT4, B4GALT5, B4GALT6, B4GALT7, BAAT, BABAM1, BABAM2,
BACE1, BACE2, BACH1, BACH2, BAD, BAG1, BAG2, BAG3, BAG4, BAG5, BAG6, BAHD1, BAK1, BANF1, BANP, BAP1, BARD1, BARHL1, BARHL2, BARX1, BARX2, BATF, BATF2, BATF3, BAX,
BAZ1A, BAZ1B, BAZ2A, BAZ2B, BBS10, BBS12, BBX, BCAN, BCAS2, BCAS3, BCAT1, BCAT2, BCCIP, BCDIN3D, BCHE, BCKDHA, BCKDHB, BCKDK, BCL10, BCL11A, BCL11B, BCL2, BCL2L10, BCL2L13, BCL3,
BCL6, BCL9L, BCLAF1, BCO1, BCO2, BCOR, BCORL1, BCR, BDH1, BDH2, BDP1, BEX3, BFAR, BGN, BHLHA15, BHLHA9, BHLHE22, BHLHE23, BHLHE40, BHLHE41, BHMT, BHMT2, BICD1, BID, BIRC2,
BIRC3, BIRC5, BIRC6, BIRC7, BIRC8, BLK, BLM, BLMH, BLOC1S1, BMAL1, BMAL2, BMP1, BMP10, BMP2, BMP2K, BMP4, BMPR1A, BMPR1B, BMPR2, BMX, BNC1, BNC2, BNIP3, BNIP3L, BOK,
BOP1, BPGM, BPHL, BPNT1, BPNT2, BPTF, BRAF, BRAP, BRCA1, BRCA2, BRCC3, BRD1, BRD2, BRD3, BRD4, BRD7, BRD8, BRD9, BRDT, BRF1, BRF2, BRIP1, BRMS1, BRMS1L, BRPF1,
BRPF3, BRS3, BRSK1, BRSK2, BRWD1, BSCL2, BSX, BTBD1, BTF3, BTG2, BTK, BTN2A1, BTRC, BUB1, BUB1B, BUB3, BUD13, BUD23, BUD31, BYSL, BZW1, C1D, C1GALT1, C1GALT1C1, C1QA,
C1QB, C1QBP, C1QC, C1R, C1RL, C1S, C2, C2CD3, C3, C4BPA, C4BPB, C5, C5AR1, C6, C7, C8A, C8B, C8G, C9, CAB39, CACNA1A, CACNA1H, CACNB4, CACTIN, CACUL1,
CAD, CALCOCO1, CALCRL, CALR, CALR3, CAMK1, CAMK1D, CAMK1G, CAMK2A, CAMK2B, CAMK2D, CAMK2G, CAMK4, CAMKK1, CAMKK2, CAMKMT, CAMKV, CAMTA1, CAMTA2, CAND1, CAND2, CANT1, CANX, CAPN1, CAPN10,
CAPN11, CAPN12, CAPN13, CAPN14, CAPN15, CAPN2, CAPN3, CAPN5, CAPN6, CAPN7, CAPN8, CAPN9, CAPNS1, CAPNS2, CARD11, CARD8, CARF, CARM1, CARNS1, CARS1, CARS2, CASC3, CASK, CASP1, CASP10,
CASP12, CASP14, CASP2, CASP3, CASP4, CASP5, CASP6, CASP7, CASP8, CASP8AP2, CASP9, CASZ1, CAT, CAV1, CAV3, CAVIN1, CAVIN4, CBFA2T3, CBFB, CBL, CBLB, CBLC, CBLL1, CBLL2, CBR1,
CBR4, CBX2, CBX3, CBX4, CBX6, CBX7, CBX8, CC2D1A, CC2D1B, CCAR1, CCAR2, CCDC126, CCDC59, CCDC85B, CCDC88A, CCK, CCL11, CCL2, CCL3, CCL5, CCL8, CCN2, CCNB1, CCNB1IP1, CCNC,
CCND1, CCNE1, CCNE2, CCNF, CCNH, CCNK, CCNL1, CCNL2, CCNO, CCNT1, CCNT2, CCT2, CCT3, CCT4, CCT5, CCT6A, CCT6B, CCT7, CCT8, CCT8L2, CD28, CD2BP2, CD36, CD4, CD40LG,
CD44, CD46, CD55, CD74, CD81, CDA, CDC14A, CDC14B, CDC16, CDC20, CDC23, CDC25A, CDC25B, CDC25C, CDC26, CDC27, CDC34, CDC37, CDC37L1, CDC40, CDC42BPA, CDC42BPB, CDC42BPG, CDC45, CDC5L,
CDC6, CDC7, CDC73, CDCA3, CDCA5, CDCA7, CDCA7L, CDH1, CDIPT, CDK1, CDK10, CDK11A, CDK11B, CDK12, CDK13, CDK14, CDK15, CDK16, CDK17, CDK18, CDK19, CDK2, CDK20, CDK2AP1, CDK3,
CDK4, CDK5, CDK5R1, CDK5RAP1, CDK5RAP3, CDK6, CDK7, CDK8, CDK9, CDKAL1, CDKL1, CDKL2, CDKL3, CDKL4, CDKL5, CDKN1A, CDKN1B, CDKN1C, CDKN2B, CDKN2D, CDKN3, CDO1, CDS1, CDS2, CDT1,
CDX2, CDX4, CDYL, CEBPA, CEBPB, CEBPD, CEBPE, CEBPG, CEBPZ, CECR2, CELA1, CELA2A, CELA2B, CELA3A, CELA3B, CELF1, CELF2, CELF3, CELF4, CELF5, CELF6, CENPF, CENPU, CEP164, CEP41,
CEP43, CEPT1, CERK, CERS1, CERS2, CERS3, CERS4, CERS5, CERS6, CERT1, CETN2, CETP, CFAP20, CFB, CFD, CFH, CFHR1, CFHR5, CFI, CFL1, CFLAR, CFP, CFTR, CGA, CGAS,
CGGBP1, CH25H, CHAF1A, CHAF1B, CHAT, CHCHD1, CHCHD10, CHCHD3, CHCHD4, CHD1, CHD1L, CHD2, CHD3, CHD4, CHD5, CHD6, CHD7, CHD8, CHD9, CHEK1, CHEK2, CHERP, CHFR, CHI3L1, CHI3L2,
CHIA, CHID1, CHIT1, CHKA, CHKB, CHM, CHML, CHMP1A, CHMP4B, CHMP4C, CHORDC1, CHP1, CHPF, CHPF2, CHPT1, CHRAC1, CHRM1, CHRM3, CHRNA4, CHST1, CHST10, CHST11, CHST12, CHST13, CHST14,
CHST15, CHST2, CHST3, CHST4, CHST5, CHST6, CHST7, CHST8, CHST9, CHSY1, CHSY3, CHTF18, CHTOP, CHUK, CHURC1, CHURC1-FNTB, CIART, CIB1, CIC, CIDEA, CIDEB, CIDEC, CIITA, CILK1, CINP,
CIPC, CIRSR, CISH, CIT, CITED1, CITED2, CITED4, CKB, CKM, CKMT2, CLASP2, CLASRP, CLCA1, CLCA2, CLCA4, CLGN, CLIP3, CLK1, CLK2, CLK3, CLK4, CLN3, CLN5, CLN6, CLN8,
CLNS1A, CLOCK, CLP1, CLPP, CLPS, CLPSL1, CLPSL2, CLPX, CLSPN, CLTRN, CLU, CMA1, CMAS, CMPK1, CMPK2, CMTR1, CMTR2, CNBP, CNDP1, CNDP2, CNEP1R1, CNMD, CNOT1, CNOT10, CNOT11,
CNOT12, CNOT2, CNOT3, CNOT4, CNOT6, CNOT6L, CNOT7, CNOT8, CNOT9, CNP, COASY, COG2, COG3, COG6, COG7, COL11A1, COL2A1, COL3A1, COL4A2, COL4A3, COMMD1, COMMD10, COMMD2, COMMD3, COMMD4,
COMMD5, COMMD6, COMMD7, COMMD8, COMMD9, COMT, COP1, COPRS, COPS2, COPS3, COPS4, COPS5, COPS6, COPS7A, COPS7B, COPS8, COQ2, COQ3, COQ8B, CORIN, CPA1, CPA2, CPA3, CPA4, CPA5,
CPA6, CPB1, CPB2, CPD, CPE, CPEB1, CPEB3, CPM, CPN1, CPNE1, CPNE3, CPNE6, CPNE7, CPO, CPQ, CPS1, CPSF1, CPSF2, CPSF3, CPSF4, CPSF6, CPSF7, CPT1A, CPT1B, CPT1C,
CPT2, CPVL, CPXM1, CPXM2, CPZ, CR1, CR2, CRABP2, CRADD, CRAT, CRBN, CRCP, CREB1, CREB3, CREB3L1, CREB3L2, CREB3L3, CREB3L4, CREB5, CREBBP, CREBL2, CREBRF, CREBZF, CREM, CRH,
CRIPTO, CRLS1, CRMP1, CRNKL1, CROT, CRP, CRPPA, CRTAP, CRTC1, CRTC2, CRTC3, CRX, CRY1, CRY2, CRYAB, CRYL1, CS, CSAD, CSDC2, CSDE1, CSF1R, CSGALNACT1, CSGALNACT2, CSK, CSNK1A1,
CSNK1A1L, CSNK1D, CSNK1G1, CSNK1G2, CSNK1G3, CSNK2A1, CSNK2A2, CSNK2A3, CSNK2B, CSPG4, CSPG5, CSRNP1, CSRNP2, CSRNP3, CSTA, CSTF1, CSTF2, CSTF2T, CSTF3, CTBP1, CTBP2, CTBS, CTC1, CTCF, CTCFL,
CTDNEP1, CTDP1, CTDSP1, CTDSP2, CTH, CTIF, CTNNB1, CTNNBL1, CTNND1, CTNND2, CTNS, CTPS1, CTPS2, CTR9, CTRB2, CTRC, CTRL, CTSA, CTSB, CTSC, CTSD, CTSE, CTSF, CTSG, CTSH,
CTSK, CTSL, CTSO, CTSS, CTSV, CTSW, CTSZ, CTTNBP2NL, CTU1, CTU2, CUBN, CUL1, CUL2, CUL3, CUL4A, CUL4B, CUL5, CUL7, CUL9, CUX1, CUX2, CUZD1, CWC15, CWC22, CWC27,
CWH43, CXCL8, CXXC1, CYB5A, CYB5R1, CYB5R2, CYB5R3, CYB5R4, CYCS, CYFIP2, CYLD, CYP11A1, CYP11B1, CYP11B2, CYP17A1, CYP19A1, CYP1A1, CYP1A2, CYP1B1, CYP21A2, CYP24A1, CYP26A1, CYP26B1, CYP26C1, CYP27A1,
CYP27B1, CYP2A13, CYP2A6, CYP2A7, CYP2B6, CYP2C18, CYP2C19, CYP2C8, CYP2C9, CYP2D6, CYP2E1, CYP2F1, CYP2J2, CYP2R1, CYP2S1, CYP2U1, CYP39A1, CYP3A4, CYP3A5, CYP46A1, CYP4A11, CYP4F12, CYP4F2, CYP4F3, CYP4F8,
CYP4V2, CYP51A1, CYP7A1, CYP7B1, CYP8B1, CYTL1, D2HGDH, DAB2IP, DACH2, DAD1, DAG1, DAGLA, DAGLB, DALRD3, DAO, DAP, DAP3, DAPK1, DAPK2, DAPK3, DAPP1, DARS1, DARS2, DAXX, DBF4,
DBI, DBP, DBR1, DBT, DCAF1, DCAF10, DCAF11, DCAF12, DCAF13, DCAF15, DCAF16, DCAF17, DCAF4, DCAF5, DCAF6, DCAF7, DCAF8, DCAKD, DCANP1, DCD, DCK, DCLK1, DCLK2, DCLK3, DCLRE1A,
DCLRE1B, DCLRE1C, DCN, DCP1A, DCP1B, DCP2, DCPS, DCT, DCTD, DCTN1, DCTPP1, DCX, DCXR, DDAH1, DDAH2, DDB1, DDB2, DDC, DDHD1, DDHD2, DDI1, DDI2, DDIT3, DDN, DDO,
DDOST, DDR1, DDR2, DDRGK1, DDX1, DDX11, DDX17, DDX20, DDX21, DDX23, DDX24, DDX39A, DDX39B, DDX3X, DDX4, DDX41, DDX46, DDX47, DDX5, DDX51, DDX54, DDX56, DDX6, DEAF1, DECR1,
DECR2, DEDD, DEDD2, DEGS1, DEGS2, DEK, DENND3, DENND4A, DEPDC1, DERA, DERL1, DERL2, DERL3, DESI1, DESI2, DFFA, DFFB, DGAT1, DGAT2, DGAT2L6, DGCR8, DGKD, DGKE, DGKK, DGUOK,
DHCR24, DHCR7, DHDDS, DHDH, DHFR, DHFR2, DHH, DHODH, DHPS, DHRS2, DHRS3, DHRS4, DHRS9, DHTKD1, DHX15, DHX16, DHX29, DHX30, DHX32, DHX33, DHX34, DHX35, DHX36, DHX37, DHX38,
DHX40, DHX57, DHX8, DHX9, DIABLO, DICER1, DIDO1, DIMT1, DIRAS3, DIS3, DIS3L, DIS3L2, DISP1, DKC1, DLAT, DLC1, DLD, DLG1, DLG2, DLG3, DLG4, DLL1, DLL4, DLST, DLX5,
DMAC2L, DMAP1, DMBX1, DMC1, DMGDH, DMPK, DMRT1, DMRT2, DMRT3, DMRTA1, DMRTB1, DMRTC2, DMTF1, DNA2, DNAAF10, DNAJA1, DNAJA2, DNAJA3, DNAJA4, DNAJB1, DNAJB11, DNAJB13, DNAJB2, DNAJB4, DNAJB5,
DNAJB6, DNAJB8, DNAJB9, DNAJC1, DNAJC10, DNAJC19, DNAJC2, DNAJC21, DNAJC22, DNAJC24, DNAJC3, DNAJC4, DNAJC6, DNAJC7, DNAJC8, DNASE1, DNASE1L1, DNASE1L2, DNASE1L3, DNASE2, DNASE2B, DNER, DNLZ, DNMT1, DNMT3A,
DNMT3B, DNMT3L, DNPEP, DNPH1, DNTT, DNTTIP1, DNTTIP2, DOHH, DOLK, DOLPP1, DOT1L, DPAGT1, DPEP1, DPEP2, DPEP3, DPF1, DPF2, DPF3, DPH1, DPH2, DPH3, DPH5, DPH6, DPH7, DPM1,
DPM2, DPM3, DPP10, DPP3, DPP4, DPP6, DPP7, DPP8, DPP9, DPPA2, DPPA4, DPRX, DPY19L1, DPY19L2, DPY19L3, DPY19L4, DPY30, DPYD, DPYS, DPYSL2, DPYSL3, DPYSL4, DPYSL5, DQX1, DR1,
DRAP1, DRD2, DRG1, DRGX, DROSHA, DSCC1, DSE, DSEL, DSP, DSTYK, DTD1, DTD2, DTL, DTX1, DTX2, DTX3, DTX3L, DTX4, DTYMK, DUS1L, DUS2, DUS3L, DUS4L, DUSP1, DUSP10,
DUSP11, DUSP12, DUSP13B, DUSP14, DUSP15, DUSP16, DUSP18, DUSP19, DUSP2, DUSP21, DUSP22, DUSP23, DUSP26, DUSP28, DUSP29, DUSP3, DUSP4, DUSP5, DUSP6, DUSP7, DUSP8, DUSP9, DUT, DUX1, DUX4L4,
DUXA, DVL1, DVL2, DXO, DYNC2H1, DYNLL1, DYRK1A, DYRK1B, DYRK2, DYRK3, DYRK4, DZIP3, E2F1, E2F2, E2F3, E2F4, E2F5, E2F6, E2F7, E2F8, E4F1, EAF1, EAF2, EARS2, EBF1,
EBF2, EBF3, EBF4, EBP, EBPL, ECD, ECE1, ECE2, ECEL1, ECH1, ECHDC2, ECHS1, ECI1, ECPAS, ECRG4, EDC3, EDC4, EDEM1, EDEM2, EDEM3, EDF1, EDN1, EDN2, EDRF1, EED,
EEF1A1, EEF1B2, EEF1D, EEF1E1, EEF1G, EEF2, EEF2KMT, EEPD1, EFCAB6, EFEMP1, EFTUD2, EGF, EGFLAM, EGFR, EGLN1, EGLN2, EGLN3, EGR1, EGR2, EGR3, EGR4, EHF, EHHADH, EHMT1, EHMT2,
EID1, EID2, EID2B, EID3, EIF1AX, EIF2A, EIF2AK1, EIF2AK2, EIF2AK3, EIF2AK4, EIF2B1, EIF2B2, EIF2B3, EIF2B4, EIF2B5, EIF2S1, EIF2S2, EIF2S3, EIF3A, EIF3B, EIF3C, EIF3D, EIF3E, EIF3F, EIF3G,
EIF3H, EIF3I, EIF3J, EIF3K, EIF4A1, EIF4A2, EIF4A3, EIF4B, EIF4E, EIF4EBP1, EIF4EBP2, EIF4G1, EIF4H, EIF5, EIF5A, EIF5A2, EIF5B, ELAC1, ELAC2, ELANE, ELAVL4, ELF1, ELF2, ELF3, ELF4,
ELF5, ELK1, ELK3, ELK4, ELL, ELL2, ELL3, ELOA, ELOA2, ELOA3BP, ELOA3DP, ELOB, ELOC, ELOF1, ELOVL1, ELOVL2, ELOVL3, ELOVL4, ELOVL5, ELOVL6, ELOVL7, ELP1, ELP2, ELP3, ELP4,
ELP5, ELP6, EMC3, EME1, EME2, EMG1, EMSY, ENC1, ENDOD1, ENDOG, ENDOU, ENDOV, ENO1, ENO2, ENO3, ENOPH1, ENOSF1, ENPEP, ENPP1, ENPP2, ENPP3, ENPP4, ENPP6, ENPP7, ENTPD1,
ENTPD2, ENTPD3, ENTPD4, ENTPD5, ENTPD8, ENY2, EOGT, EOMES, EP300, EP400, EPAS1, EPB42, EPC1, EPC2, EPHA1, EPHA10, EPHA2, EPHA3, EPHA4, EPHA5, EPHA6, EPHA7, EPHA8, EPHB1, EPHB2,
EPHB3, EPHB4, EPHB6, EPHX2, EPO, EPRS1, ERAP1, ERAP2, ERBB2, ERBB3, ERBB4, ERC1, ERCC1, ERCC2, ERCC3, ERCC4, ERCC5, ERCC6, ERCC6L2, ERCC8, EREG, ERF, ERG, ERG28, ERH,
ERI1, ERI2, ERI3, ERLIN1, ERLIN2, ERMP1, ERN1, ERN2, ERO1A, ERO1B, ERP27, ERP29, ERP44, ESCO1, ESCO2, ESF1, ESPL1, ESR1, ESR2, ESRP1, ESRP2, ESRRA, ESRRB, ESRRG, ESS2,
ESX1, ETF1, ETFBKMT, ETFDH, ETHE1, ETNK1, ETNK2, ETS1, ETS2, ETV1, ETV2, ETV3, ETV3L, ETV4, ETV5, ETV6, ETV7, EVPL, EWSR1, EXD1, EXD2, EXD3, EXO1, EXO5, EXOC1,
EXOC2, EXOC3, EXOC4, EXOC5, EXOC6, EXOC7, EXOC8, EXOG, EXOSC1, EXOSC10, EXOSC2, EXOSC3, EXOSC4, EXOSC5, EXOSC6, EXOSC7, EXOSC8, EXOSC9, EXT1, EXT2, EXTL1, EXTL2, EXTL3, EYA1, EYA2,
EYA3, EYA4, EZH1, EZH2, F10, F11, F12, F13A1, F2, F2R, F3, F5, F7, F8, F9, FA2H, FAAH, FAAP100, FAAP20, FAAP24, FABP1, FABP3, FABP4, FABP5, FABP6,
FADD, FADS1, FADS2, FADS3, FADS6, FAF1, FAH, FAM111A, FAM120B, FAM162A, FAM170A, FAM20C, FAM76B, FAN1, FANCA, FANCB, FANCC, FANCD2, FANCE, FANCF, FANCG, FANCI, FANCL, FANCM, FAP,
FAR1, FAR2, FARS2, FARSA, FARSB, FAS, FASLG, FASN, FASTK, FASTKD1, FASTKD2, FASTKD3, FASTKD4, FASTKD5, FAXDC2, FBH1, FBL, FBP1, FBP2, FBXL12, FBXL14, FBXL15, FBXL19, FBXL2, FBXL21P,
FBXL22, FBXL3, FBXL4, FBXL5, FBXL6, FBXL7, FBXO10, FBXO11, FBXO2, FBXO21, FBXO22, FBXO24, FBXO25, FBXO3, FBXO30, FBXO31, FBXO32, FBXO33, FBXO4, FBXO40, FBXO43, FBXO45, FBXO5, FBXO6, FBXO7,
FBXO8, FBXO9, FBXW11, FBXW2, FBXW4, FBXW5, FBXW7, FBXW8, FBXW9, FCER1A, FCF1, FCN1, FCN2, FCN3, FDFT1, FDPS, FDX1, FDX2, FDXACB1, FDXR, FECH, FEM1A, FEM1B, FEM1C, FEN1,
FER, FERD3L, FES, FEV, FEZF1, FEZF2, FGA, FGF2, FGF23, FGFR1, FGFR2, FGFR3, FGFR4, FGGY, FGL1, FGR, FH, FHIT, FHL2, FICD, FIG4, FIGLA, FIGNL1, FIP1L1, FITM1,
FITM2, FIZ1, FKBP10, FKBP11, FKBP14, FKBP15, FKBP1A, FKBP1B, FKBP2, FKBP3, FKBP4, FKBP5, FKBP6, FKBP7, FKBP8, FKBP9, FKBPL, FKRP, FKTN, FLAD1, FLI1, FLII, FLNA, FLT1, FLT3,
FLT4, FMO1, FMO2, FMOD, FN1, FN3K, FNIP2, FNTA, FOLH1, FOLH1B, FOLR1, FOS, FOSB, FOSL1, FOSL2, FOXA1, FOXA2, FOXA3, FOXB1, FOXB2, FOXC1, FOXC2, FOXD1, FOXD2, FOXD3,
FOXD4, FOXD4L1, FOXD4L3, FOXD4L4, FOXD4L5, FOXD4L6, FOXE1, FOXE3, FOXF1, FOXF2, FOXG1, FOXH1, FOXI1, FOXI2, FOXI3, FOXJ1, FOXJ2, FOXJ3, FOXK1, FOXK2, FOXL1, FOXL2, FOXM1, FOXN1, FOXN2,
FOXN3, FOXN4, FOXO1, FOXO3, FOXO4, FOXP1, FOXP2, FOXP3, FOXP4, FOXQ1, FOXR1, FOXR2, FOXRED2, FOXS1, FPGS, FPGT, FRG1, FRK, FRYL, FSHB, FSTL3, FTCD, FTO, FTSJ1, FTSJ3,
FUBP1, FUBP3, FUCA1, FUCA2, FUOM, FURIN, FUS, FUT1, FUT2, FUT3, FUT4, FUT5, FUT6, FUT7, FUT8, FUT9, FXN, FYB1, FYN, FYRD1, FZR1, G0S2, G2E3, G3BP1, G6PC1,
G6PC2, G6PC3, G6PD, GAA, GABPA, GABPB1, GABPB2, GAD1, GAD2, GADD45A, GADD45GIP1, GAK, GAL3ST1, GAL3ST3, GAL3ST4, GALC, GALE, GALK1, GALK2, GALM, GALNS, GALNT1, GALNT10, GALNT11, GALNT12,
GALNT13, GALNT14, GALNT15, GALNT16, GALNT17, GALNT18, GALNT2, GALNT3, GALNT5, GALNT6, GALNT7, GALNT8, GALNT9, GALNTL5, GALNTL6, GALT, GAMT, GAN, GANAB, GANC, GAPDH, GAPDHS, GAR1, GARS1, GART,
GAS6, GATA1, GATA2, GATA3, GATA4, GATA5, GATA6, GATAD2A, GATAD2B, GATB, GATC, GATM, GBA1, GBA2, GBA3, GBE1, GBGT1, GBX1, GBX2, GC, GCA, GCAT, GCDH, GCFC2, GCG,
GCH1, GCK, GCKR, GCLC, GCLM, GCM1, GCM2, GCN1, GCNT1, GCNT2, GCNT3, GCNT4, GCNT7, GCSH, GDA, GDE1, GDF2, GDF6, GDF7, GDPD1, GDPD2, GDPD3, GDPD4, GDPD5, GDPGP1,
GEMIN2, GEMIN4, GEMIN5, GEMIN6, GEMIN7, GEN1, GFER, GFI1, GFI1B, GFM1, GFM2, GFPT1, GFPT2, GFUS, GGCX, GGH, GGPS1, GGT1, GGT5, GGT6, GGT7, GGTLC1, GGTLC2, GHR, GHRL,
GIGYF2, GIN1, GINS1, GINS2, GINS3, GINS4, GIP, GK, GK2, GK5, GLA, GLB1, GLB1L, GLB1L2, GLB1L3, GLCE, GLDC, GLI1, GLI2, GLI3, GLIPR1, GLIS1, GLIS2, GLIS3, GLO1,
GLRX, GLRX2, GLS, GLS2, GLT6D1, GLUD1, GLUD2, GLUL, GLYAT, GLYCTK, GLYR1, GM2A, GMDS, GMEB1, GMEB2, GMFB, GMFG, GMNC, GMPPA, GMPPB, GMPR, GMPR2, GMPS, GNAS, GNE,
GNMT, GNPAT, GNPDA1, GNPDA2, GNPNAT1, GNPTAB, GNPTG, GNS, GOLGA7, GOLPH3, GOLT1A, GOLT1B, GOSR2, GOT1, GOT1L1, GOT2, GP1BA, GP1BB, GP5, GP9, GPAA1, GPAM, GPAT2, GPAT3, GPAT4,
GPATCH1, GPBP1, GPBP1L1, GPC1, GPC2, GPC3, GPC4, GPC5, GPC6, GPCPD1, GPD1, GPD1L, GPD2, GPER1, GPHN, GPI, GPLD1, GPS1, GPT, GPT2, GPX1, GPX4, GPX5, GRHL1, GRHL2,
GRHL3, GRK1, GRK2, GRK3, GRK4, GRK5, GRK6, GRK7, GRM5, GRPEL1, GRPEL2, GRSF1, GSK3A, GSK3B, GSN, GSPT1, GSPT2, GSR, GSS, GSTO1, GSTO2, GSTZ1, GSX1, GSX2, GTF2A1,
GTF2A1L, GTF2A2, GTF2B, GTF2E1, GTF2E2, GTF2F1, GTF2F2, GTF2H1, GTF2H3, GTF2H4, GTF2H5, GTF2I, GTF2IRD1, GTF2IRD2, GTF2IRD2B, GTF3A, GTF3C1, GTF3C2, GTF3C3, GTF3C4, GTF3C5, GTF3C6, GTPBP3, GUCA2B, GUCY1A1,
GUCY1A2, GUCY1B1, GUCY2C, GUCY2D, GUCY2F, GUF1, GUK1, GUSB, GXYLT1, GXYLT2, GYG1, GYG2, GYS1, GYS2, GZF1, GZMA, GZMB, GZMH, GZMK, GZMM, H1-0, H1-7, H2AB1, H2AC25, H2AX,
H2BC1, H3-4, H6PD, HAAO, HABP2, HABP4, HACD1, HACD2, HACD3, HACD4, HACE1, HACL1, HADH, HADHA, HADHB, HAL, HAND1, HAND2, HAO1, HAO2, HARBI1, HARS1, HARS2, HAS1, HAS2,
HAS3, HASPIN, HAT1, HBP1, HBS1L, HCFC1, HCK, HCST, HDAC1, HDAC10, HDAC11, HDAC2, HDAC3, HDAC4, HDAC5, HDAC6, HDAC7, HDAC8, HDAC9, HDC, HDGF, HDGFL2, HDLBP, HEATR1, HECTD1,
HECTD2, HECTD3, HECW1, HECW2, HELB, HELLS, HELQ, HELT, HELZ2, HEMK1, HEMK2, HENMT1, HERC1, HERC2, HERC3, HERC4, HERC5, HERC6, HERPUD1, HES1, HES2, HES3, HES4, HES5, HES6

Gene list: primary metabolic process
The chemical reactions and pathways involving those compounds which are formed as a part of the normal anabolic and catabolic processes. These processes take place in most, if not all, cells of the organism. (Gene Ontology, GO_0044238)
Link: http://amigo.geneontology.org/amigo/term/GO:0044238
